protein-N-terminal amino-acid acetyltransferase activity
Sus scrofa, Gene Ontology annotations

Catalysis of the reaction: acetyl-CoA + an N-terminal L-alpha-aminoacyl-[protein] = CoA + H+ + N-terminal Nalpha-acetyl-L-alpha-aminoacyl-[protein].

Identifier: GO:0004596
Synonyms: acetyl-CoA:peptide alpha-N-acetyltransferase activity; acetyl-CoA:peptide nalpha-acetyltransferase activity; nalpha-acetyltransferase activity; peptide alpha-N-acetyltransferase activity; protein N-terminal acetyltransferase activity
Parent terms: is a protein N-acetyltransferase activity
Child terms with annotated genes: protein N-terminal-methionine acetyltransferase activity (4); tubulin N-terminal-methionine acetyltransferase activity (1); protein N-terminal-serine acetyltransferase activity (1)
Aspect: molecular function
Evidence codes: IBA biological aspect of ancestor; IEA electronic annotation

Genes annotated directly (6):
- HYAL1 (hyaluronidase 1): enables, IBA; IEA
- NAA10 (N-alpha-acetyltransferase 10, NatA catalytic subunit): contributes to, IEA | enables, IEA; IBA
- NAA11 (N-alpha-acetyltransferase 11, NatA catalytic subunit): enables, IEA; IBA
- NAA30 (N-alpha-acetyltransferase 30, NatC catalytic subunit): enables, IEA; IBA
- NAA50 (N-alpha-acetyltransferase 50, NatE catalytic subunit): enables, IBA; IEA
- NAA60 (N-alpha-acetyltransferase 60, NatF catalytic subunit): enables, IEA; IBA

Further genes annotated to more specific terms (3):
- NAA40 (N-alpha-acetyltransferase 40, NatD catalytic subunit)
- NAT9 (N-acetyltransferase 9)
- NAA20 (N-alpha-acetyltransferase 20, NatB catalytic subunit)
